EPHA-mediated growth cone collapse
Homo sapiens, Harmonizome dataset Reactome Pathways 2024

Link: https://reactome.org/PathwayBrowser/#/R-HSA-3928663
Set type: pathway
Association: protein-pathway associations from curated pathways
Measurement: association by literature curation

Genes (29):
- FYN (FYN proto-oncogene, Src family tyrosine kinase)
- EPHA6 (EPH receptor A6)
- NGEF (neuronal guanine nucleotide exchange factor)
- MYL12B (myosin light chain 12B)
- YES1 (YES proto-oncogene 1, Src family tyrosine kinase)
- EPHA10 (EPH receptor A10)
- EPHA8 (EPH receptor A8)
- EFNA3 (ephrin A3)
- MYH10 (myosin heavy chain 10)
- MYH9 (myosin heavy chain 9)
- EPHA3 (EPH receptor A3)
- EFNA5 (ephrin A5)
- ROCK1 (Rho associated coiled-coil containing protein kinase 1)
- MYL6 (myosin light chain 6)
- EPHA4 (EPH receptor A4)
- MYH14 (myosin heavy chain 14)
- MYL9 (myosin light chain 9)
- LYN (LYN proto-oncogene, Src family tyrosine kinase)
- EPHA1 (EPH receptor A1)
- EFNA4 (ephrin A4)
- RHOA (ras homolog family member A)
- EPHA7 (EPH receptor A7)
- MYH11 (myosin heavy chain 11)
- EPHA5 (EPH receptor A5)
- ROCK2 (Rho associated coiled-coil containing protein kinase 2)
- EFNA1 (ephrin A1)
- SRC (SRC proto-oncogene, non-receptor tyrosine kinase)
- EFNA2 (ephrin A2)
- EPHA2 (EPH receptor A2)
